microRNA set: vascular associated smooth muscle cell migration (GO:1904738)
Species: Mus musculus
Database: miEAA, GO Annotations indirect mature

microRNAs (30):
- mmu-let-7b-5p
- mmu-let-7e-5p
- mmu-miR-103-3p
- mmu-miR-128-3p
- mmu-miR-137-3p
- mmu-miR-149-5p
- mmu-miR-150-5p
- mmu-miR-155-5p
- mmu-miR-15a-5p
- mmu-miR-17-5p
- mmu-miR-181a-5p
- mmu-miR-19b-3p
- mmu-miR-203-3p
- mmu-miR-205-5p
- mmu-miR-212-5p
- mmu-miR-223-3p
- mmu-miR-24-3p
- mmu-miR-301b-3p
- mmu-miR-30e-5p
- mmu-miR-31-5p
- mmu-miR-3108-5p
- mmu-miR-337-3p
- mmu-miR-338-5p
- mmu-miR-34b-5p
- mmu-miR-504-5p
- mmu-miR-5101
- mmu-miR-541-5p
- mmu-miR-706
- mmu-miR-758-3p
- mmu-miR-9-5p
